# NR3C2 (nuclear receptor subfamily 3 group C member 2)

Organism: Homo sapiens
Source: ChEA3 tissue library, cervix
Content: genes co-expressed with the factor in samples of this tissue

Co-expressed genes (300):
TAC4, C7, KCNG1, RP11-108M9.5, PHF24, SHISAL2A, FAM184A, INCA1, HLA-L, TF, FUT4, HTR2A, ADAMTS7P4, MUC12, GJA9, ZNF536, PCED1B, RP11-15H20.8, LGALS9, MT1M, RP5-1063M23.3, CGNL1, IGHG4, PRSS42P, CAMK2A,
AC007327.6, GPR78, MBL1P, ITGAL, PLEKHM3, CARINH, CCDC162P, MAGI2, CH17-472G23.4, TUBA3E, AC093063.2, C3orf80, CHSY3, IGFBP7, HSD17B13, CTD-2007N20.1, TPST2, PTPRVP, PDPK1, SEC22B, OOSP1, TRPV5, ADIPOQ, C3orf86P, U47924.6,
DOC2B, LINC00674, SASH3, CHL1, DNAAF4, SI, TRGV3, CPEB2, KRT4, RP11-507M3.1, RGS6, LILRA4, RP11-106M3.2, SUGT1P3, RP11-250H24.2, TPTE2P2, ZNF423, RRN3P2, IGKV1D-16, LGALS17A, CHST6, GS1-114I9.3, MYL9, FSIP1, NDRG2,
TIE1, EPHA3, RP11-331H13.1, SLC2A13, WASHC2FP, SLC38A3, IGKV1D-8, MISFA, RP11-215A19.2, RP3-454G6.2, SYT13, ALDH1L1, STARD5, ANOS1, PPP2R2B, KRT13, IGKV2D-28, EEF1DP2, TRGV4, FAM238B, RHEX, ACAN, AGAP13P, CCDC148, KLK12,
KCNJ13, PER3, BAALC, ABCB1, RP11-255H23.2, MT1A, KCP, DNM1P51, MRAP, AC108938.5, VWF, ZBTB16, SLC4A4, SEC16B, MEF2C, IGKV2-30, NCKAP1L, KRASP1, ASRGL1, PRSS44P, KRT6C, PKD1L3, TPTE2P5, TRBV29-1, KRT1,
PIK3R6, DNAJB13, LGR5, NUDT7, AC087499.9, PLGLB2, ADCY10P1, LILRP2, ETNK2, RPL23AP53, ALDH3B2, RP11-214K3.25, IGKC, HMBOX1, ITGA9, NOS2, LILRB5, TMC3, OR3A3, GDF7, SUGT1, SLC35F4, VENTXP7, LY6D, RP11-727A23.1,
OR7E13P, AC093642.5, RP11-795F19.5, DBH, ENPP7P1, OR3A2, IGKJ3, TM4SF18, UBXN8, RP11-1223D19.1, FER1L6, TTC36, ZCCHC18, RFPL1, XX-CR54.1, TRPV2, RP11-763B22.3, VSTM2A, FOXS1, LAMP5, RP11-236F9.2, CRNN, KRTAP5-11, TRAV8-3, NIPA2P1,
USP17L1, GLUD1P3, OR4N3P, RP11-69H7.2, CICP16, LIAT1, RASA4CP, RP11-481L19.2, AC213203.1, SBSN, RP11-294C11.9, ROBO4, TRBV11-1, NAB1, PTPRB, IGF2, PKHD1L1, AC007237.2, RNY4P13, ADGRF5, PAH, CTD-2313N18.7, RP11-690I21.3, GJB1, CCL14,
GIMD1, DSG1, LAT, CTXN2, OR2C3, GS1-259H13.13, RP11-143N13.4, AL450992.6, SPINK7, RP11-179A10.3, CD27, NRXN1, OLFM4, ADH1B, CFTR, NUPR2, TPBGL, CALCB, TRBV11-3, PFN1P4, CLCA1, RP11-98L12.2, OR10G2, RP11-132M7.2, RP11-894J14.5,
SCGB2A2, AL365273.1, RP11-403F21.4, DIRC3, CDR1, OR8B10P, TCL1B, ACSM4, MRPS31P5, OR51C1, CLEC19A, SPDYE18, OR5AH1P, CSPG4P11, CALML3, ADAM20P1, RP11-368M16.7, VN1R34P, PFN1P3, R3HDM2, EEF1DP7, RP4-665N4.4, RP11-1036E20.7, INHCAP, ACOT6,
YTHDF3, AC010547.9, RP13-210D15.4, FAM3D, MYH11, GJA5, ENPP7P8, KDM4E, TSGA13, NUDT3, AC131097.4, IGLJ2, OR2A1, RP11-340E6.1, TMPRSS11BNL, IGKV1-6, ITLN2, PRR13P1, RP11-322N21.2, MUC3A, AC023908.1, MYBPC1, C1QTNF9, ADAMTS19, PLAC9,
PNOC, NKD1, RP11-218C23.1, MYCN, IGKJ1, CRHBP, OR7E140P, KRT78, IGKJ4, RP11-307N16.6, CFAP47, LRCOL1, GRIFIN, SLC25A18, CCDC196, GUCY2C, CYP4F24P, SIGLEC6, EDN3, STX18, RP11-231I13.2, AF011889.5, MUC22, ZNF19, CYP4A27P
